Presumptive cerebellum cell, Embryo
Mus musculus, CellMarker 2.0

Papers: Systematic reconstruction of cellular trajectories across mouse embryogenesis. Nature genetics 2022 (PMID 35288709)
Tissue: Embryo
Condition: normal

Marker genes (4):
- En1 (engrailed 1): experiment (PMID 35288709)
- En2 (engrailed 2): experiment (PMID 35288709)
- Fgf8 (fibroblast growth factor 8): experiment (PMID 35288709)
- Gbx2 (gastrulation brain homeobox 2): experiment (PMID 35288709)
